Organism: Homo sapiens
Source: Enrichr library Rummagene transcription factors
Set type: gene sets mined from supplementary tables of open-access papers
Resource: https://rummagene.com/

Genes (9):
- ACAT2 (acetyl-CoA acetyltransferase 2)
- DHCR7 (7-dehydrocholesterol reductase)
- FDFT1 (farnesyl-diphosphate farnesyltransferase 1)
- FDPS (farnesyl diphosphate synthase)
- HMGCR (3-hydroxy-3-methylglutaryl-CoA reductase)
- HMGCS1 (3-hydroxy-3-methylglutaryl-CoA synthase 1)
- LSS (lanosterol synthase)
- MVD (mevalonate diphosphate decarboxylase)
- SQLE (squalene epoxidase)

Gene list: PMC6151027-12864 2018 5080 MOESM6 ESM.xlsx-Cholerstrol Biosynthesis 10 AR-Symbol AR
Study: PMC6151027
